regulation of heart contraction
Homo sapiens, Harmonizome dataset GO Biological Process Annotations 2023

Any process that modulates the frequency, rate or extent of heart contraction. Heart contraction is the process in which the heart decreases in volume in a characteristic way to propel blood through the body. (Gene Ontology, GO_0008016)

Link: http://amigo.geneontology.org/amigo/term/GO_0008016
Set type: biological process
Association: gene-biological process associations from curated gene annotations
Measurement: association by literature curation

Genes (70):
CALM2, P2RX4, PRKACA, MYH6, MEF2A, AGT, KCNE5, PDE4D, SLC4A3, ATP1A2, CALM1, ATP2A2, ADORA3, SMAD7, TPM1, SCN10A, TRPC1, SLC8A2, KCNIP2, APLN, CAMK2D, NOS1, ATP2A1, SPTBN4, CAV3,
FXYD1, TMIGD3, FOXN4, ACE2, HRC, ATP2B1, ASB3, CALM3, NKX2-5, ABCC9, CACNA1C, TNNI3K, KCNG2, RNF207, SCN1B, GJA5, TH, DES, APELA, CORIN, ANK2, KCNQ1, CACNA1H, TMEM65, HCN4,
ATP2B2, TBX2, BMP10, ATP2A3, GSK3A, S100A1, SLC8A3, CELF2, ATP2B3, RYR2, HSPB7, CYP2J2, KCNJ12, TNNT2, ATP2B4, SLC8A1, SRI, PLN, DMPK, TGFB2
